# CDC73 Mutations Cause Hyperparathyroidism

Organism: Homo sapiens
Source: Enrichr library Elsevier Pathway Collection
Set type: genes taking part in a curated pathway
Resource: http://www.transgene.ru/disease-pathways/

Genes (16):
CCND1, CDC73, CDK4, CDK6, CTR9, E2F2, E2F3, KMT2A, KMT2B, LEO1, PAF1, RB1, RNF20, RNF40, RTF1, WDR5
